Organism: Candidozyma auris
Source: Gene Ontology annotations
Aspect: molecular function
Evidence codes: IEA electronic annotation

Genes annotated directly (2):
- CJI97_001685: enables, IEA
- B9J08_001625: enables, IEA

Further genes annotated to more specific terms (50):
CJI97_004456, CJI97_002182, CJI97_004570, B9J08_004016, CJI97_003080, CJI97_004290, B9J08_005082, CJI97_003883, CJI97_001705, B9J08_002677, CJI97_004891, CJI97_001746, CJI97_004805, CJI97_005543, CJI97_005056, CJI97_001704, CJI97_003798, B9J08_003724, CJI97_004007, CJI97_005320, CJI97_002160, CJI97_005081, CJI97_005146, CJI97_005207, CJI97_004360,
CJI97_003938, CJI97_001973, CJI97_005609, CJI97_003461, B9J08_001606, B9J08_000858, B9J08_005460, CJI97_001311, CJI97_004794, CJI97_000687, CJI97_002730, CJI97_002803, CJI97_004562, CJI97_004944, CJI97_002001, CJI97_000517, B9J08_002078, CJI97_000496, CJI97_005167, CJI97_000437, CJI97_004163, CJI97_005284, CJI97_002047, CJI97_003065, CJI97_000118

GO term: ligase activity, forming carbon-nitrogen bonds
Catalysis of the joining of two molecules, or two groups within a single molecule, via a carbon-nitrogen bond, with the concomitant hydrolysis of the diphosphate bond in ATP or a similar triphosphate.
Identifier: GO:0016879
Parent terms: is a ligase activity
Child terms with annotated genes: CTP synthase activity (1); adenylosuccinate synthase activity (1); argininosuccinate synthase activity (1); biotin carboxylase activity (1); formate-tetrahydrofolate ligase activity (3); nicotinate phosphoribosyltransferase activity (1); phosphoribosylamine-glycine ligase activity (2); acid-ammonia (or amide) ligase activity (1); acid-amino acid ligase activity (22); cyclo-ligase activity (3); carbon-nitrogen ligase activity, with glutamine as amido-N-donor (16)
